Organism: Arabidopsis thaliana
Source: UniBind robust binding sites (part 1 of 2)
Method: ChIP-seq peaks with a well-placed motif match, within 1000 bases of a transcription start site

Genes with a site, most supported first (4935):
ARV1, NGA3, DCL1, PDH-E1 ALPHA, AT1G01100, IQD18, KCS1, CIPK9, AT1G01170, AT1G01180, AT1G04013, AT1G01240, AT1G01300, AT1G01320, AT1G01335, CNGC10, AT1G01350, ETC1, UGT72B3, AT1G01440, AT1G01448, LEA14, AT1G01490, AT1G01540, PIP1C,
AT1G01830, AT1G01840, SPL8, AT1G02067, AT1G02180, AT1G02190, CER1, AT1G02210, NAC003, NAC004, NAC005, AT1G02350, AT1G02360, AT1G02370, AT1G02380, GA2OX6, AT1G02460, TPK4, AT1G02610, AT1G02620, AT1G04137, BXL2, NLA, AT1G02890, AT1G03040,
AT1G03050, NET1D, MCCA, AT1G03220, AT1G03440, AT1G03457, AT1G03730, ERF10, AT1G03810, GRXS13, FLA9, ADK1, AT1G04000, AT1G04150, SHY2, AT1G04253, AXR3, AT1G04280, AT1G04295, AT1G04430, AT1G04490, AT1G04500, MAC3A, AT1G04570, AT1G04680,
KAB1, AT1G04770, AT1G04780, AT1G04790, EFE, AT1G05020, emb2394, GLR3.4, AT1G05330, AT1G05340, AT1G05450, CVP2, chr31, NTMC2T2.1, CALS1, AT1G04397, AT1G05575, 5PTASE13, RTM1, AT1G05770, MIR5656, AT1G05780, AT1G05870, AT1G05960, STO,
AT1G06045, AT1G06070, SKIP16, AT1G06120, EMB1444, ORA59, AT1G06475, GPAT1, AT1G06645, AT1G04507, AT1G04513, AT1G06840, bZIP52, EXO70B2, SLP1, AT1G07030, AT1G07100, AT1G07128, STN1, AT1G07135, AT1G07175, AT1G07200, AT1G07210, AT1G04567, AT1G07220,
AT1G07270, AT1G07380, RLP1, AT1G07480, AT1G07485, SCL14, AT1G04597, APK1A, AT1G07580, AT1G04603, AT1G07590, MT1A, AT1G04607, ATOBGM, PLL5, AT1G07650, ECA4, KCS3, AT1G07885, APX1, AT1G08180, AXS2, AT1G08315, PSAO, AT1G08390,
CRT3, HDA08, FATB, AT1G08580, CJD1, AT1G08645, PPCK1, AT1G08670, ZIGA4, SCRL3, AT1G08800, AT1G04673, AT1G04677, AT1G04683, ESL1, AT1G09060, SRC2, AT1G09160, AT1G09230, AT1G04687, AT1G04693, AT1G09250, GolS3, AT1G09390, AT1G09460,
AT1G09500, AT1G09520, PIF3, AT1G04703, PHYA, AT1G09575, AT1G09750, iPGAM1, AT1G09812, SK41, HEMA2, AT1G04753, AT1G10020, AT1G10090, AT1G10140, PP2-A10, WLIM1, ERD9, AT1G10380, AT1G10410, GLP7, ARR4, AT1G10588, AT1G10640, AT1G04813,
AT1G10657, ACLA-1, AT1G10682, AT1G10690, PRS3, AT1G10740, TIF3H1, AT1G10850, EMB3103, FD1, AT1G11040, AT1G11050, AT1G11112, AT1G11160, AT1G11175, AT1G11210, MLO2, AT1G11330, AT1G11380, AT1G11390, PYM, AT1G04857, AT1G11590, AT1G04867, AT1G11700,
AT1G04873, SS3, MIR171b, GLX1, AT1G11850, AT1G11930, AT1G12064, AT1G12070, AT1G12100, FMO GS-OX5, AT1G04927, ATBETAFRUCT4, AT1G04947, AT1G12380, ARK3, AT1G12440, AT1G12450, AT1G12510, DDF1, UGE1, DET3, AT1G12845, SCRM2, AT1G12990, CYP71B28,
CYP71B29, CYP71B7, AT1G13195, ACA.l, LINC2, AT1G13240, MIR8166, RTFL17, GATL3, MAP1C, AT1G05007, AT1G13390, AT1G05013, GAPC2, AT1G13605, AT1G13670, AFP2, DRL1, AT1G13880, AT1G13940, WRKY4, GN, AT1G14010, AT1G14020, AT1G14060,
AT1G14170, AT1G14180, AT1G14185, AT1G14210, AT1G14330, AT1G14340, FLP, IQD28, AT59, AT1G14430, PER4, AT1G14580, AT1G05103, AT1G05107, AT1G14600, BPC2, MAP65-7, AT1G14710, XTH28, AT1G14730, TTA1, AT1G14780, HMGA, AT1G05133, QSOX1,
AT1G15030, AT1G05147, GAT1_2.1, AT1G15090, PSS1, AT1G15120, AT1G15230, AT1G15240, MBD10, AT1G15350, AT1G15370, GLYI4, AT1G15400, ATNTT2, IAA5, AT1G15590, AT1G05177, AVP1, AT1G05193, AT1G15730, AT1G15740, AT1G05197, TPL, AT1G15757, AT1G15760,
CCR1, AT1G15970, PnsB1, ADAP, AT1G16360, OCT6, OCT3, MC8, AT1G16430, AT1G16670, AT1G05253, HCF173, AT1G05257, UP6, AT1G16740, AT1G16870, ACR11, CYP72C1, STIPL1, AT1G17090, AT1G17147, AT1G17230, AlaAT1, AT1G17345, AT1G17350,
AT1G17500, AT1G17630, PEPC1, ATB BETA, VPS46.1, PGDH, AT1G17744, AT1G05317, AT1G05323, PEPR2, AT1G17830, AT1G05337, ABCG11, GER2, AT1G17940, AT1G05373, AT1G05377, MIR159b, ATMPK8, AT1G18160, HIK, AT1G18390, AT1G18382, AT1G18460, PDCB3,
AT1G18660, IBS1, AT1G18720, PnsB4, NRP2, MIF3, AT1G05447, WRKY61, AT1G18990, AT1G19000, AT1G19010, AT1G19020, AT1G19025, AT1G19110, AT1G19200, ARF19, AT1G05483, AT1G05487, AT1G19230, DA1, AT1G05497, PARVUS, AT1G19330, AT1G19340, AT1G19430,
KCS4, AT1G19450, AT1G19460, CYP722A1, AT1G05507, BEL10, AT1G19710, PUP14, AT1G19835, AT1G19880, MGH3, APS2, AT1G19930, AT1G19960, AT1G19968, TUB5, AT1G20015, AT1G20370, AT1G20430, AT1G05553, AT1G20470, AT1G20490, AT1G20540, AT1G20550, AT1G20640,
ASG5, HMGB3, ESC, AT1G05613, AT1G21000, AT1G05623, AT1G21060, AT1G21080, IGMT2, WAK2, GLTP2, AT1G21380, AT1G21400, SKP2A, SCL1, AT1G21520, AT1G21590, AT1G21670, AT1G21680, AT1G21730, AT1G21830, AT1G21835, DREB26, PIP5K1, AT1G05693,
AT1G05697, AT1G22030, TGA3, AT1G22100, AT1G05727, AT1G22180, AT1G22190, UGT85A2, UGT85A3, AT1G05747, AT1G22520, PATL2, AT1G22570, AT1G22600, AT1G22610, ATSAC1, AT1G22630, A/N-InvD, AT1G22660, SUC2, RABG3B, AT1G05767, AT1G22810, AT1G22830, AT1G22890,
AT1G22900, AT1G22910, TH1, LPR1, AT1G23030, AT1G23040, AT1G23050, AT1G23052, GGT1, AT1G23440, CSLA03, AT1G23500, AT1G23520, AT1G23530, SPDS1, RSZ21, TPS9, AT1G23970, AT1G23985, AT1G05857, AT1G24145, AT1G24148, FH4, LGT9, SEP3,
LHT2, AT1G05903, AT1G24430, AT1G24577, ASB1, AT1G05937, AT1G25230, AT1G05943, IDD16, AT1G05953, TLP10, MYB116, AT1G25390, AT1G25422, CLE43, AT1G25460, AT1G25550, AT1G25570, SOG1, PERK10, SOFL1, AT1G05987, AT1G26208, AT1G26558, BGLU40,
AT1G26580, AT1G06013, AT1G26730, AT1G26762, EXPA10, AT1G26773, AT1G26790, AT1G26795, AT1G26800, AT1G26930, KDR, AtHB23, AT1G26970, AT1G27008, AT1G27020, AT1G27050, AT1G27090, AT1G27100, AT1G06043, GSTU13, AT1G06047, AT1G27200, AT1G06053, HK3, AT1G27330,
LCR, GUT2, APT1, KLCR3, AT1G27670, AT1G27690, STZ, MAP65-8, ABCB13, LTPG1, DPL1, AT1G28080, SCPL45, AT1G06127, AT1G28190, AT1G28240, AT1G28280, AT1G28310, DYL1, AT1G06147, RLP4, AT1G28375, NSL1, AT1G28410, HB-1,
AT1G06157, HSL1, ARAB-1, AT1G29060, AT1G29120, AT1G29160, WAVE2, AT1G29195, AT1G29240, MIR399a, UNE1, AT1G29310, PUB17, COR314-TM2, ML5, SAUR63, AT1G29500, AT1G29600, AT1G29640, AT1G29670, CAD1, CARB, AT1G06297, AT1G06303, GA2OX2,
AT1G30050, NUDX25, AT1G30250, AT1G30282, AT1G06323, AT1G30320, ARF6, ERD4, AT1G30440, PHV, NF-YA7, MUR4, AT1G30690, AT1G30700, AT1G30720, AT1G30730, AT1G30820, AT1G06373, AT1G06403, IMD3, IMPL1, AT1G06423, PP2-A9, AGO2, AT1G31310,
LBD4, RUB1, MIR404, NFD4, SGR2, AT1G31550, AT1G06443, AT1G06447, ECS1, ROPGEF14, AT1G31760, AT1G31772, PUT2, BRX, AT1G31920, XLG3, AT1G31935, AT1G32127, AT1G06527, AT1G06533, ATS1, RCD1, KAN2, AT1G06537, AT1G32360,
PRS2, TOM2A, PKp3, NRT1.5, AT1G32460, LOL1, MYC2, AT1G06607, AT1G32740, GBSS1, AT1G06627, AT1G06633, AT1G32920, AT1G32930, AT1G33055, GTL1, AT1G33260, AT1G33590, AT1G33600, AT1G33780, OHP2, AT1G34060, AT1G06753, STOP1, AT1G34580,
AT1G34640, AT1G35255, AT1G35350, AT1G06867, U1.14p, AT1G35430, FBH1, AT1G35614, AT1G35780, AT1G06937, AT1G35830, AT1G36940, AT1G42440, PMI1, MLO9, AT1G43605, AT1G07197, SEU, AT1G43910, AT1G07237, MIR5024, ALDH3H1, AT1G45010, TRX5, AT1G45170,
AT1G45180, HSFB4, WOX4, RAP2.1, AT1G07323, NRAMP2, MYB112, AT1G48040, AT1G48280, PMEAMT, AT1G48745, AT1G48953, AT1G49000, AT1G07527, CLE11, AT1G49010, AT1G49032, BBX17, WNK7, AT1G49200, AT1G49210, ACT8, AT1G49245, AT1G49405, AT1G49470,
AT1G49500, AT1G49520, AT1G07573, CXE5, FUT12, AT1G49715, AT1G49730, AT1G49740, PUB26, AT1G50020, AT1G50040, AT1G50110, AT1G50280, AT1G07653, AT1G50570, SCL5, AT1G51090, FBH3, AT1G51340, AT1G07733, AT1G07737, AT1G07743, AT1G51400, AT1G51402, SPP1,
AT1G51430, AT1G51440, AT1G51550, B ALPHA, AT1G07763, IAR3, AT1G51840, IAA18, AT1G52000, MBP2, AT1G52180, AT1G07787, PERK15, AT1G52342, AT1G52390, BGLU18, AT1G52440, AT1G52540, AT1G52750, AT1G52790, AT1G52800, CDT1, AT1G52855, AT1G52860, AT1G52870,
SPA4, AT1G53180, AT1G53220, AT1G53380, ABCG24, AT1G07877, AT1G53400, AT1G53430, AT1G53440, AT1G53460, MSL4, MUM4, NTMC2T6.1, AT1G07917, AT1G53610, AT1G07927, AT1G53633, PME2, PME1, GLIP5, AT1G54050, ASIL1, ATG12A, AT1G54410, AT1G54420,
AT1G54460, PES1, AT1G54575, AT1G54610, AT1G54730, AT1G54740, NF-YC3, AT1G54920, AXR4, IDD7, FRUCT5, AT1G08037, PLDEPSILON, PRA7, AT1G55210, AT1G55240, AT1G55270, DEK1, AT1G55360, AT1G55450, AT1G55460, AT1G55475, AT1G55530, AT1G55690, AT1G55770,
AT1G55840, ZIP11, AT1G08087, NAC1, AT1G56090, AT1G56140, AT1G56145, EMB1303, AT1G08127, AT1G56423, AT1G56555, A/N-InvA, AT1G56660, AT1G56670, AT1G56700, AT1G57590, AT1G57610, AT1G57613, AT1G08173, AT1G57720, AT1G57980, PUP18, AT1G58007, AT1G58025, AT1G58170,
BCA6, RLP9, ZW18, AT1G58410, AT1G58420, XF1, TPR6, ZCF37, AT1G59690, GSTU16, AT1G59740, PEN3, AT1G59910, AT1G60000, AT1G60110, TPS10, AT1G60590, CB5LP, AT1G60670, AT1G60783, NIK3, MEE9, AGL56, IRT3, AT1G61170,
AT1G61180, AT1G61190, BRD4, AT1G61255, AT1G61360, SD1-29, AT1G61667, AT1G61670, AT1G61740, AT1G61795, BGLU45, AT1G61900, AT1G61930, AT1G62030, AT1G62045, AT1G62050, AT1G62190, AT1G08497, AT1G62310, AT1G62320, AT1G08523, ACO2, AT1G62421, AT1G62422, CDS1,
AT1G62510, BETA-VPE, NG1, AT1G08563, AT1G62790, AT1G62870, ACS10, AT1G63010, AT1G08603, UGE3, AT1G63300, AT1G08613, AT1G63420, AT1G63430, EGL3, TRM12, SPPL2, AT1G63720, AT1G63750, AT1G63820, AT1G63830, AT1G63850, AT1G63860, AT1G08673, AT1G64455,
AT1G64460, AT1G64490, AT1G64500, AT1G64530, AT1G64620, BDG1, CP5, CYP89A2, AT1G65010, AT1G65070, AT1G65080, PP2-A5, AT1G08757, AT1G65486, AS2, AT1G08777, RK2, AT1G65830, AT1G65900, cICDH, MIR5014a, AT1G65985, TMK1, CMPG1, MMD1,
AT1G66173, AT1G66180, MYB20, AT1G66250, CML23, CLPP3, AT1G66810, AT1G66820, AT1G66890, AT1G66900, AT1G66920, ZFP6, AT1G08883, TRM22, AT1G08887, AT1G67050, AT1G67060, MIR414, AT1G08907, AT1G67238, RTFL21, AT1G67300, AT1G67310, AT1G67340, AT1G67360,
AT1G67365, AT1G67460, AT1G67470, AT1G67480, MIR839, AT1G67530, AT1G67590, AT1G08947, AT1G67600, ARR11, KCR1, SUFE2, AT1G67820, AT1G67880, AT1G67890, AT1G67900, FKF1, IDD14, AT1G08967, AT1G68160, AT1G68360, U4.11p, AT1G68400, AT1G68410, AT1G68440,
TKPR2, AT1G08993, AT1G08997, AT1G68580, AT1G68630, AT1G68670, AT1G68680, AT1G09007, PHO1;H1, IDA, LINC3, AT1G68820, RTFL15, STN7, AT1G68920, ACR4, AT1G09043, AT1G69150, AT1G09047, AT1G69160, AT1G69170, AT1G69250, AT1G69252, AFP1, AT1G69290,
AT1G69300, PDCB4, WRKY57, AT1G69360, CM3, AGO7, NAP, CYP704B1, EXPA1, AT1G69572, AT1G69570, AT1G09077, AT1G69610, AT1G09103, TCP15, NRT1:2, AT1G69890, AT1G69910, GSTU11, AT1G09133, AT1G70050, SNL4, FH8, AT1G70160, AT1G70209,
CYCD1;1, AT1G09147, AT1G70250, TPS8, BCA4, AT1G09173, AT1G09177, AT1G70470, AT1G70480, CRK2, CRK3, AT1G70640, PGM2, AT1G70740, AT1G09197, AT1G70790, AT1G70810, AT1G70860, CLE17, AT1G70900, HB18, AT1G70944, AT1G70990, MIR858a, FAB1C,
LPR2, GLIP6, CRF8, AT1G71520, AT1G71695, CK1, AT1G09263, AT1G71710, PDE338, PAB5, AT1G71810, AT1G71866, ABCG25, AT1G09293, AT1G71970, AT1G71980, AT1G72010, AT1G09297, AT1G72070, AT1G72200, AT1G72210, AT1G72416, AT1G72420, AT1G72430, AT1G72460,
AT1G72510, ELF4-L2, AT1G09337, AT1G72700, HAB1, AT1G72800, AT1G72810, NF-YA3, AT1G72890, AT1G09357, AT1G72950, PS2, AT1G73120, AT1G73130, AT1G73340, SUS6, AT1G73380, AT1G73390, AT1G73480, NUDT21, AT1G09393, AT1G09397, AT1G73630, RABA6a, AT1G73660,
MPK15, SARD1, BEE3, SS2, TRM4, AT1G09427, RLP16, AT1G74205, GDPD5, AT1G74330, AT1G09457, MYB95, AT1G09463, AT1G74440, AT1G74450, AT1G74510, MYB31, AT1G09493, AT1G09497, MIF1, QKY, AT1G74790, AT1G74940, FAB1, ARC3,
LPAT4, AT1G09527, AT1G75090, AT1G75140, AT1G75190, AT1G75295, AUL1, AT1G75360, bZIP44, BLH3, UBC16, AT1G09557, CKX5, AT1G75460, BBX21, AT1G75740, GASA1, AT1G75810, AT1G75960, CDSP32, AT1G76170, ERD14, AT1G76185, AT1G09613, AT1G76230,
AT1G76240, AT1G76350, ATL8, HMG1, SOB3, AT1G76510, AT1G76520, AT1G76550, CP12-3, AT1G09633, AT1G76590, AT1G76600, AT1G76670, OPR1, AT1G76878, GT2, PRAF1, AT1G09697, SKP2B, AT1G77020, AT1G77040, AT1G77145, AT1G77200, AT1G09733, AT1G77640,
AT1G77660, AT1G77670, LAX3, PIP5K2, AT1G77750, ARF17, AT1G77855, AT1G09763, KOM, MUB5, AT1G09767, AT1G77910, AT1G77960, AT1G78020, AT1G78030, AT1G78070, AUF1, AT1G78110, UNE2, AT1G78140, AT1G78150, AT1G78172, AT1G78210, AT1G09793, AT1G78230,
TSD2, AT1G78260, AT1G78265, AT1G09807, AT1G78310, AT1G78420, AT1G78480, CYP708A3, SPS1, TPS1, MSL6, TBL42, AT1G78830, AT1G78850, AT1G09833, AT1G78860, LUP1, AT1G79060, AT1G79160, AT1G79170, ECT8, MC4, CYP79C1, RGLG4, AT1G79520,
AT1G79529, AT1G79600, AT1G09897, RAD23B, AT1G79660, AT1G09907, WRI4, TMM, CBSX4, AT1G80120, AT1G80130, AT1G80165, AT1G80170, AT1G80280, AT1G80290, NTT1, GA3OX2, AT1G80380, IAA15, AT1G09967, AT1G09973, ATXRCC1, NHO1, PTAC17, TPR1,
AT1G09977, AT1G80520, AT1G80530, AT1G80610, AT1G80620, AT1G80630, AT1G80640, AT1G80690, AT1G80700, CMT1, NRAMP1, AT1G80930, AT1G80940, AT1G80950, AT1G80960, RHA2B, PAP1, RPI2, AT2G03985, PIN4, AT2G01422, AT2G03995, MPK17, PFS2, RGA1,
AT2G04015, AT2G01630, AT2G04065, NUDT17, AT2G01820, EMB975, AT2G04125, ATMAP65-6, BPC1, SGR5, BRL2, AT2G02060, IDD5, IDD4, LCR68, PSKR1, PP2-B1, PP2-B10, AT2G02370, LOV1, AT2G02455, APK2B, PKS1, AT2G02960, RNS1,
EXPA15, NRP1, MIR398a, QUL2, AT2G03505, SEP4, AT2G03980, bZIP48, AT2G04137, AT2G04570, AT2G04690, AT2G04790, AT2G04795, AT2G05160, GRP3S, AT2G05518, GRP-3, AT2G05760, AT2G05812, AT2G05810, AT2G05920, RIPK, ELF4-L3, AT2G07042, CAS1,
AT2G09970, MIR396a, MGDC, AT2G12400, AT2G13290, AT2G13665, AT2G06185, MEE13, GH3.1, KCS8, AT2G06395, AT2G15320, UGT73B5, AT2G15560, SQN, AT2G15830, MEE14, AT2G15950, AT2G15960, AT2G06615, AT2G16365, BLH7, AT2G06625, PAP10, AT2G06635,
ROC3, AT2G16660, ADF5, MYB7, PIP2;8, AT2G16900, NAC036, AT2G17150, AT2G17160, Kin3, AT2G17300, RHA3A, AT2G06945, AT2G06955, TRM26, HMGB4, cPT1, CYCB2;1, AT2G17630, ATSERAT3;1, AT2G17650, AT2G17705, AT2G17710, NIP2, MCA2,
HK1, AT2G18010, AT2G07045, MPK7, AT2G18193, AT2G18196, PPa2, AT2G18240, APC10, HBI1, AT2G18420, AT2G18570, AT2G18630, MEE16, AT2G18670, AT2G18690, TPS11, DGK3, PHYB, AT2G18860, AT2G18890, AT2G18940, HPT1, HA1, AT2G18969,
AT2G19090, AT2G07115, HMA4, AT2G19120, AT2G19130, AT2G19160, EER5, AT2G19572, AT2G19582, TET2, ACO1, KEA4, AT2G19650, AT2G19700, AT2G19710, PRF1, AT2G19780, AT2G19850, AT2G20050, PIL5, AT2G07265, AT2G20210, AT2G20230, TRM17, AT2G20350,
AT2G20562, PIA1, AT2G20635, AT2G20670, EPF1, ERF53, DGK5, PRP2, XCT, AT2G21185, AT2G21187, AT2G21188, AT2G21210, AT2G21300, FBA1, AT2G21340, XK-1, AT2G21380, AT2G21520, AT2G07445, SEP2, AT2G21980, PROPEP6, AT2G22080, AT2G22122,
PLAT2, AT2G22180, AT2G07525, AT2G07535, TPPE, AT2G22200, SR1, UBP4, AT2G22320, AT2G22420, AT2G22425, AT2G07585, AT2G07595, AT2G22482, AT2G22530, AT2G22650, AT2G22660, AT2G22730, SQE2, GRF1, AT2G07850, AT2G22905, NAGS1, SCPL13, AT2G23060,
AGP17, NRAMP3, AT2G23300, MIR5016, AT2G07905, AT2G23450, XLG1, ACL, MES3, MES1, AT2G23700, BLH4, CNGC6, AT2G23985, AT2G23987, AT2G07970, CYP71B6, AT2G24230, AT2G24550, AT2G24560, WRKY17, AT2G24580, AT2G24600, TAT3, AT2G08100,
MIR156a, AT2G25200, AT2G25210, AT2G25260, RLP21, EBF1, AT2G25690, AT2G25790, PAPS2, AT2G25870, PYL2, AT2G26160, CYP711A1, AT2G26190, FAP2, PIP5K3, AT2G26440, PDE135, PLA2A, RPN13, AT2G26600, KT1, SPX2, AT2G26690, AT2G26692,
AT2G26695, SEH, AGO4, AT2G27060, LHW, AT2G27310, AT2G27313, AT2G08195, AT2G08200, AT2G27389, AT2G27390, AT2G27410, NLP1, AT2G27460, AT2G27500, AT2G08210, PD1, AT2G27830, SCPL51, AT2G08215, AT2G28080, AT2G28130, AT2G28140, AT2G28200, AT2G08245,
AT2G08260, CNGC15, LOG1, ARF10, LBD11, AT2G28570, KCS12, PLL4, AT2G08305, EXPA6, AT2G08320, GLR2.7, TRI, AT2G29500, AT2G29510, AT2G29620, AT2G29628, THIC, AT2G29660, AT2G29679, CDC6, AT2G29735, UGT71C2, AT2G08355, AT2G29970,
TBL45, AT2G30020, MAPKKK14, UGT87A2, WRKY25, SIP4, AT2G30362, TPP, RPT2, AT2G30540, AT2G30550, LGT5, WRKY21, AT2G30600, AT2G30620, AT2G30720, AT2G30730, AT2G30766, AT2G30850, GSTF9, GSTF10, AT2G30890, AT2G30925, AT2G30930, AT2G08415,
AT2G30940, AT2G30945, SKdZeta, AT2G30984, AT2G30985, AT2G30990, AT2G31010, AT2G31018, ORP1A, TCP10, AT2G31090, AT2G31110, ERF15, GLX2-5, ADS2, AT2G31370, GPX2, AT2G31730, AT2G31740, UGT74D1, AT2G08500, LCR75, GSL03, AT2G31990, CVL1,
OFP16, AT2G32140, AT2G32150, AT2G32190, AT2G32210, AT2G32280, AT2G32430, AT2G32450, AT2G32520, CSLB03, CSLB04, AT2G32550, AT2G32560, CB5-B, AP4.3A, ZFN2, PFA-DSP2, AT2G32970, RLP24, AT2G33051, RLP27, SAR1, PKT3, AT2G33170, AT2G33205,
IAA13, AT2G33320, AT2G33350, AT2G33550, BUBR1, GALS1, AT2G33585, CRL1, PP2CG1, AT2G33710, PHO2, AT2G08630, EMB3113, MBAC1, AT2G34010, TBL37, AT2G08650, AT2G34110, CIPK13, AT2G34325, LHB1B2, LHB1B1, CYP710A1, AT2G34510, AT2G34655,
ABCC2, AIR9, ACD11, AT2G08675, RALFL20, KUP11, AT2G35070, AT2G08735, AT2G35460, AT2G35585, UBQ7, PGSIP7, AT2G35730, AT2G35733, AT2G35820, AT2G35859, AT2G08775, AT2G35880, PUB23, AT2G35970, LOG2, AT2G36026, AT2G36030, OFP15, TIM44-2,
AT2G36090, AT2G36210, ABI5, AT2G36290, AT2G36295, URH1, AT2G36325, AT2G36330, SBE2.1, AT2G36410, FBA6, LOS2, AT2G36580, AT2G08805, ProT3, AT2G36600, RPL24A, AT2G36690, AT2G36780, AT2G36792, GAMMA-TIP, RAX2, AT2G36970, AT2G08850, AT2G37050,
RIP2, IRX9, AT2G37100, AT2G37130, AT2G37140, RD28, RPS5B, ABCG33, ABCI16, AT2G08870, NAKR2, ZAT11, UMAMIT13, AT2G08880, AT2G37520, AT2G37530, SLT1, AT2G37580, DOF2.4, AT2G37650, AT2G37700, RLK, TBL15, emb1513, COPT4,
AT2G38000, AT2G38010, AT2G08920, AT2G08930, AT2G08935, AT2G08940, CAX1, AT2G38180, APD1, AMT2, AT2G38370, AT2G08965, WRKY33, AT2G38510, LTP2, AT2G38550, AT2G08975, AT2G38646, MVD1, PHT1;4, AT2G08985, AT2G08990, PIP2E, AT2G39130, AT2G09010,
CCR2, MLO12, AT2G39210, PLP6, AT2G09015, AT2G09020, AT2G39240, SNZ, JAL23, SAC3A, AT2G09040, AT2G39360, EXO70H2, AT2G39390, AT2G39400, AT2G39415, AT2G39420, AT2G09055, UMAMIT14, AT2G39518, BIK1, RNS2, AT2G39870, MIR393a, AT2G09085,
PROT1, AT2G39920, ISA1, AT2G39950, PXN, AT2G09100, HSPRO2, AT2G40004, AT2G40008, AT2G09110, ELF4, ATH9, AT2G40110, AT2G40120, AT2G09115, AT2G40130, CZF1, AT2G40165, GEA6, AT2G40230, AT2G09140, AT2G40270, PYL6, AtCaN2, AT2G40430,
AT2G40435, KT2, EXPA8, RR16, WRKY54, AT2G40820, UMAMIT11, BZIP17, MYBC1, CAMBP25, AT2G09210, AT2G41020, AT2G09235, CRK1, AT2G41150, AT2G41160, AT2G41178, AT2G41225, RR3, AT2G09250, AT2G41312, AT2G41342, AUG1, AT2G41375, BOP2,
AT2G41475, SFGH, GPDHC1, AT2G41550, ACA4, MIR778, AT2G09285, TFIIB, AT2G41640, AT2G09290, MIZ1, AT2G09295, ABCA1, AT2G41705, AT2G09305, AT2G41710, AT2G41730, AT2G41760, AT2G41790, AT2G41820, AT2G41835, AT2G41890, AT2G09315, OXS2, AT2G41905,
AT2G42030, AT2G42040, AT2G42150, SPL9, FBH4, AT2G42300, AT2G42320, AT2G42340, AT2G42350, AT2G42365, BZIP34, AT2G42425, LBD16, AT2G42490, GRF9, PPC2, LSH10, AT2G09395, AT2G42690, AT2G42700, SHP2, AT2G09405, PAR1, AT2G42955, AT2G42960,
PIF4, IBH1, AT2G43120, AT2G09425, AT2G43160, AT2G09435, AT2G43300, AT2G43310, AT2G43320, INT1, AT2G09445, AT2G09450, AT2G43340, AT2G09455, AT2G43530, AT2G43535, UGT74F2, AT2G43880, HOL1, ARL, AT2G44210, AT2G44230, AT2G44280, AT2G44430, BGLU28,
PEN2, AT2G44578, AT2G44670, CKB4, ARAC9, WRKY12, TPK2, AT2G44770, UCC2, AT2G44820, ARABIDILLO-1, AT2G44930, AT2G45120, AT2G45135, HAM1, AT2G45180, GAE4, BEN1, AT2G09615, AT2G09620, AT2G09630, AT2G09635, DHDPS2, ZPR1, AT2G45460,
FLA8, CYP76C3, AT2G45590, AT2G45600, AT2G09655, AT2G45670, TCP9, AT2G45750, BAP2, AT2G45820, AT2G45850, TRM13, SK20, CYP86A8, UBC6, AT2G46040, AT2G46140, AT2G46150, AT2G46160, AT2G46170, AT2G46200, AT2G46220, AT2G09710, ABIL1, AT2G46250,
GBF3, AT2G46308, CRF5, AT2G09715, SPA1, AT2G46360, AT2G46375, AT2G46380, WRKY46, CPC, CNGC3, CNGC12, PI4K GAMMA 4, AT2G09725, AT2G46520, AT2G46550, AT2G46580, AT2G46620, AT2G46640, HB-7, AT2G09750, AT2G46690, AT2G09755, KCS13, AT2G46780,
PRR9, ZAT, PSI-P, NGA1, AT2G46915, AT2G46940, AT2G09780, AT2G47010, BOR1, ARF1A1C, AT2G47200, AT2G47210, LACS1, WRKY23, UPB1, AT2G47440, AT2G47485, NDT1, FUM1, AT2G47710, AT2G47720, GSTF8, AT2G47790, ABCC4, NF-YB5,
AT2G47870, DEG2, AT2G48020, GAUT13, AT3G01185, RP2, AT3G01210, AT3G01230, AT3G01270, VDAC1, HIR2, AT3G01310, AT3G00995, VMA10, AT3G01400, CYP38, AT3G01690, AT3G01740, AT3G01810, AT3G01890, AT3G01960, AT3G01961, WRKY45, AT3G02010, SRG3,
KUP3, scpl25, PTF1, LNG2, SP1L3, COBL1, AT3G02220, ICME-LIKE2, SAMDC, AT3G02510, LPP3, AT3G02750, ZFN1, AT3G01165, AT3G02840, AT3G02880, RPA32B, AT3G02930, AT3G01225, MCC1, HSFA1E, AT3G03170, AT3G03210, AT3G03240, AT3G03270,
LCAT3, AT3G03320, AT3G03370, DEG7, RGL2, NPC4, AT3G03550, UNE7, AT3G03770, AT3G03773, AT3G03790, SAUR29, AT3G03826, AT3G03940, AT3G03990, AT3G01395, GLR1.1, GAPC1, AT3G04140, AT3G04210, AT3G04300, AT3G04350, NAC048, NAC049, AT3G04470,
PPCK2, EIN4, AT3G04640, AT3G04650, WRKY39, IAA16, MIR167c, NEK2, AT3G04860, WNK1, AT3G04920, CYSD1, AT3G01595, AT3G05050, GID1A, RBK2, AT3G05150, AT3G05160, AT3G05165, ATL6, ERCC1, AT3G05270, AT3G05320, AT3G01625, AT3G05350,
RLP30, AT3G05470, AT3G05500, AT3G01655, TOPP9, PLDP2, AT3G05640, NF-YA2, U1.6, AT3G01775, AT3G05835, ATSK12, RCI2B, AT3G05900, AT3G05910, AT3G05936, AT3G05937, AT3G06019, FAF4, AT3G06070, TBL10, AT3G06085, AT3G01815, AT3G06145, AT3G06270,
SAC3B, P4H2, AT3G06330, NHX4, TLP9, AT3G01855, A/N-InvC, RWA2, AT3G06590, AT3G01885, AT3G06750, AT3G06760, AT3G06770, BRCC36B, AT3G06840, AT3G06880, AT3G06890, AT3G06895, U4.2, AT3G07010, PAP15, AT3G07140, AT3G07255, AT3G07260, AT3G07270,
AT3G07310, AT3G07320, AT3G01975, AIR12, AT3G07450, AT3G07460, AT3G07570, AT3G07710, AT3G07720, AT3G07790, AT3G07870, AT3G07900, AT3G08030, AAC1, AT3G08636, AT3G08640, AT3G08650, AT3G08680, S6K2, PK1, ATSIK, PYD4, LHCB4.2, AT3G09010, AT3G02135,
MT2A, PAH1, AT3G09570, AT3G09595, RVE8, AT3G09830, PIP5K9, AT3G09980, AT3G10113, AT3G02285, PAP16, AT3G10190, AT3G10195, AT3G10320, PUM4, SDP6, SCPL49, AT3G10415, SPD1, NAC050, NAC053, HB2, AT3G10605, VPS60.1, AT3G10720,
ASD1, MIR158a, AT3G10770, AT3G10780, BZIP28, SAG20, TBL32, ENGase85B, RLP35, AT3G11210, AT3G11320, PIRL9, UGT76B1, AT3G11402, PP2CA, MIR172c, MYB65, AT3G02425, AT3G11490, TBL8, AT3G11580, AT3G11640, NHL2, NHL1, DGD1,
AT3G11690, FLA18, AT3G11720, AT3G11773, AT3G12020, TBL1, TET6, FAD2, FLR1, AT3G12150, BUG22, AT3G12320, AT3G12345, AT3G12350, HCHIB, DRT100, AT3G12620, SAP5, HUA1, AT3G12710, AT3G02585, AT3G12730, ALIS1, AT3G12830, AT3G12833,
AT3G12835, AT3G02615, AT3G12930, AT3G02625, AT3G12965, AT3G02635, AT3G12970, AT3G12977, AT3G13000, AT3G13061, AT3G13062, ABCC3, SERAT2;2, AT3G13120, AT3G02685, BRL3, AT3G13403, AT3G13404, MIR169a, AT3G13430, AT3G02695, AT3G02705, AT3G13432, AGP12, FUS9,
AT3G13600, PUT4, ABCE1, AT3G13650, LDL2, AT3G02745, BGAL1, TMN7, AT3G13780, AT3G02775, AT3G02785, AT3G13800, IDD11, AT3G13820, AT3G02795, EIF4A1, AT3G13930, AT3G02805, AT3G02815, AT3G13980, AT3G02825, NF-YA6, RSH2, AT3G14067, AT3G14172,
AT3G14200, RAP2.2, AT3G14240, FAB1B, SRF7, MIR169f, AT3G14390, AT3G14430, AT3G14560, GSL04, NTMC2T6.2, AT3G14595, CYP72A9, AT3G02995, SWEET2, AT3G14840, TBL41, AT3G14870, AT3G14880, DJ1A, AT3G15115, AT3G15200, AT3G03035, AT3G03045, AT3G03075,
SPL5, AT3G15350, SPA3, AT3G15359, MT3, AT3G15380, AT3G15518, AT3G15570, AT3G15578, AT3G15630, AT3G15635, AT3G15760, MBD11, AT3G15810, ROD1, NAI2, AT3G16060, AT3G16180, MIR2934, MIR782, AT3G16230, DELTA-TIP, AT3G03265, AT3G03275, AT3G16280,
AT3G16330, NSP1, JAL34, JR1, MPPalpha, AT3G16510, AT3G16530, AT3G16560, RALF23, AT3G03345, SWEET16, AT3G16780, AT3G16800, RR1, AAE7, AT3G16940, AT3G17030, AT3G03435, AT3G03445, AT3G17100, AT3G03455, AT3G17120, GPK1, CIPK1, HYH,
RBL14, AT3G17640, PAP17, AT3G03555, DAC, XPL1, AT3G18020, MPK9, AT3G18060, AT3G03615, BGLU44, NRPD2B, AT3G03645, MIR157c, AT3G03655, AT3G18250, AT3G18291, AT3G18295, AT3G18300, ALMT9, AT3G03685, AT3G03695, ILR2, AT3G18580, ENODL5,
AT3G18640, PUB29, AT3G18840, AT3G18915, AT3G18930, MEF20, ETP1, AT3G19100, DNF, LOH2, AT3G19274, AT3G03805, AT3G19340, AT3G19370, ATCAD4, AT3G19540, AT3G03825, ZF2, BUB3.1, AT3G19680, AT3G03875, AT3G19690, IKU2, AT3G03905, NTMC2T5.2

Transcription factor: KAN1 (Homeodomain-like superfamily protein)
